Organism: Homo sapiens
Source: miEAA, miRTarBase mature

microRNAs (4):
hsa-miR-140-3p, hsa-miR-33a-5p, hsa-miR-26b-5p, hsa-miR-33b-5p

microRNA set: TRPC4
